Organism: Mus musculus
Source: Mouse Genome Informatics, Mammalian Phenotype annotations of single-gene genotypes

Genes whose perturbation gives this phenotype (2):
- Cdkn1b (cyclin dependent kinase inhibitor 1B): Cdkn1b<tm1Kin>/Cdkn1b<tm1Kin> PMID:8646779
- Vav2 (vav guanine nucleotide exchange factor 2): Vav2<tm1Tnr>/Vav2<tm1Tnr> PMID:17202406

Phenotype: adrenal medulla hyperplasia
increase in the number of normal cells in normal arrangement in the adrenal medulla, typically resulting in increased size
Identifier: MP:0008301
Synonyms: hyperplastic adrenal medulla
Parent terms: is a enlarged adrenal medulla
